Organism: Homo sapiens
Source: miEAA, miRPathDB WikiPathways mature

microRNAs (66):
hsa-let-7a-5p, hsa-miR-106b-5p, hsa-miR-107, hsa-miR-1233-5p, hsa-miR-125a-5p, hsa-miR-125b-5p, hsa-miR-129-2-3p, hsa-miR-1294, hsa-miR-145-5p, hsa-miR-151a-5p, hsa-miR-155-3p, hsa-miR-15a-5p, hsa-miR-15b-5p, hsa-miR-16-5p, hsa-miR-183-3p, hsa-miR-185-5p, hsa-miR-195-3p, hsa-miR-195-5p, hsa-miR-1972, hsa-miR-200a-3p, hsa-miR-203a-3p, hsa-miR-203a-5p, hsa-miR-21-5p, hsa-miR-2110, hsa-miR-214-3p,
hsa-miR-221-3p, hsa-miR-222-3p, hsa-miR-23a-3p, hsa-miR-29a-3p, hsa-miR-29b-3p, hsa-miR-29c-3p, hsa-miR-302a-5p, hsa-miR-30a-3p, hsa-miR-30c-5p, hsa-miR-3159, hsa-miR-330-3p, hsa-miR-34a-3p, hsa-miR-34a-5p, hsa-miR-34b-3p, hsa-miR-34b-5p, hsa-miR-34c-5p, hsa-miR-376a-3p, hsa-miR-378a-3p, hsa-miR-4316, hsa-miR-4426, hsa-miR-449a, hsa-miR-449b-5p, hsa-miR-449c-5p, hsa-miR-4643, hsa-miR-4647,
hsa-miR-4662b, hsa-miR-4680-3p, hsa-miR-4795-5p, hsa-miR-491-5p, hsa-miR-494-3p, hsa-miR-497-5p, hsa-miR-503-5p, hsa-miR-504-5p, hsa-miR-512-5p, hsa-miR-5197-5p, hsa-miR-548au-3p, hsa-miR-622, hsa-miR-6868-5p, hsa-miR-7849-3p, hsa-miR-885-3p, hsa-miR-92a-1-5p

microRNA set: Metastatic brain tumor
